Leukemia_Krivtsov08_50genes
Homo sapiens, GeneSigDB

Figure 5e. Heat map of expression for the top 50 probe sets in MLL-rearranged ALL as compared to MLL-germline ALL

Tissue: Leukemia
Study organism: Human
Platform: affy_Mouse430_2
Source paper: PMID 18977325, Figure5e1

Genes (46):
MRPS30, MAN2B1, BZW2, PRMT3, EIF2B1, HK2, COQ2, PGD, GRSF1, DAD1, BCAT1, ATP6V1B2, MRPL33, SLC25A32, ENTR1, ZNF593, FKBP5, SLC12A7, BID, ATG12, FNBP1, MEIS1, ABHD4, SLC12A9, MRPL3,
CDKN1B, SIRT7, FAM89B, TCF12, WDR46, RABGGTB, DFFB, DALRD3, MRPS34, NSMAF, NLE1, SRM, BABAM2, MAFG, SRPRB, HOXA9, RUVBL1, HOXA5, ELF1, ANKMY2, FAIM
